Disease: porokeratosis
Species: Caenorhabditis elegans
Database: Alliance of Genome Resources disease annotations
Description: A heritable disorder of faulty keratinization characterized by the proliferation of abnormal clones of KERATINOCYTES and lesions showing varying atrophic patches surrounded by an elevated, keratotic border. These keratotic lesions can progress to overt cutaneous neoplasm. Several clinical variants are recognized, including porokeratosis of Mibelli, linear porokeratosis, disseminated superficial actinic porokeratosis, palmoplantar porokeratosis, and punctate porokeratosis.
Identifier: DOID:3805
Synonyms: disseminated superficial actinic porokeratosis; linear porokeratosis; palmoplantar porokeratosis; punctate porokeratosis
Parent terms: is a keratosis; is a Genetic Skin Diseases
Evidence codes: IEA electronic annotation

Associated genes (5):
- F32D8.13 (Phosphomevalonate kinase): implicated via orthology, IEA based on PMVK (Hsa)
- fdps-1 (Farnesyl pyrophosphate synthase): implicated via orthology, IEA based on FDPS (Hsa)
- mvk-1 (GHMP kinase C-terminal domain-containing protein): implicated via orthology, IEA based on MVK (Hsa)
- vnut-1 (Major facilitator superfamily (MFS) profile domain-containing protein): implicated via orthology, IEA based on SLC17A9 (Hsa)
- Y48B6A.13 (Diphosphomevalonate decarboxylase): implicated via orthology, IEA based on MVD (Hsa)
